# Striatin-interacting phosphatase and kinase complex (STRIPAK)

Organism: Drosophila melanogaster
Source: FlyBase gene groups

Members (9):
Ccm3, Cka, Fgop2, Mob4, mts, Naus, Pp2A-29B, Slmap, Strip

Identifier: FBgg0000915
